Organism: Homo sapiens
Source: miEAA, NPInter mature

microRNAs (3):
- hsa-miR-26b-3p
- hsa-miR-664a-3p
- hsa-miR-3182

microRNA set: RNF222
